TG(15:0/16:0/20:3n6)
Homo sapiens, Harmonizome dataset HMDB Metabolites of Enzymes

Link: http://www.hmdb.ca/metabolites/HMDB43035
Set type: metabolite
Association: protein-metabolite associations by manual literature curation
Measurement: association by literature curation

Genes (34):
APOA1, APOA4, APOA5, APOB, APOC3, APOE, CD36, CEL, CES1, CETP, CPT1A, CPT1B, CPT2, DGAT1, DGAT2, LIPA, LIPC, LIPE, LIPF, LIPG, LPL, MGLL, MOGAT1, MOGAT2, MOGAT3,
MTTP, P4HB, PLB1, PNLIP, PNLIPRP1, PNLIPRP2, PNPLA3, PNPLA4, SLC27A1
